Organism: Mus musculus
Source: Mouse Genome Informatics, Mammalian Phenotype annotations of single-gene genotypes

Genes whose perturbation gives this phenotype (10):
- Ppargc1a (peroxisome proliferative activated receptor, gamma, coactivator 1 alpha): Ppargc1a<tm1Brsp>/Ppargc1a<tm1Brsp> PMID:25259918
- Iglon5 (IgLON family member 5): Iglon5<em1(IMPC)Mbp>/Iglon5<em1(IMPC)Mbp> PMID:38370417
- Crtc1 (CREB regulated transcription coactivator 1): Crtc1<Gt(XK522)Byg>/Crtc1<Gt(XK522)Byg> PMID:22592058
- Cnr1 (cannabinoid receptor 1): Cnr1<tm1Map>/Cnr1<tm1Map> PMID:11823890
- Hivep2 (human immunodeficiency virus type I enhancer binding protein 2): Hivep2<tm1Sis>/Hivep2<tm1Sis> PMID:23389689
- Setd1a (SET domain containing 1A): Setd1a<em1Yzhg>/Setd1a<+> PMID:35245111
- Tafa5 (TAFA chemokine like family member 5): Tafa5<em1Yw>/Tafa5<em1Yw> PMID:32317715
- Cmya5 (cardiomyopathy associated 5): Cmya5<tm1Cap>/Cmya5<tm1Cap> PMID:34037836
- Atp1a2 (ATPase, Na+/K+ transporting, alpha 2 polypeptide): Atp1a2<tm1.1Tmklh>/Atp1a2<+> PMID:26911348
- Maged1 (MAGE family member D1): Maged1<tm1Tnab>/Y PMID:22457503; Maged1<tm1Tnab>/Maged1<tm1Tnab> PMID:22457503

Phenotype: anhedonia
inability to experience pleasure in response to normally pleasurable stimuli
Identifier: MP:0009710
Parent terms: is a increased depression-related behavior
